Organism: Xenopus tropicalis
Source: Gene Ontology annotations
Aspect: biological process
Evidence codes: IBA biological aspect of ancestor

Genes annotated directly (1):
- ptpn13 (protein tyrosine phosphatase non-receptor type 13): involved in, IBA

GO term: negative regulation of excitatory synapse assembly
Any process that stops, prevents or reduces the frequency, rate or extent of excitatory synapse assembly.
Identifier: GO:1904890
Synonyms: down regulation of excitatory synapse assembly; down regulation of excitatory synapse formation; down-regulation of excitatory synapse assembly; down-regulation of excitatory synapse formation; downregulation of excitatory synapse assembly; downregulation of excitatory synapse formation
Parent terms: is a negative regulation of synapse assembly; is a regulation of excitatory synapse assembly
Regulates: negatively regulates excitatory synapse assembly
